# Pancreatic_cancer_cell_line

Organism: Homo sapiens
Source: Enrichr library Jensen TISSUES
Set type: genes or proteins expressed in a tissue or cell type
Resource: http://tissues.jensenlab.org/

Genes (33):
- CTNNAL1 (catenin alpha like 1)
- ABCA10 (ATP binding cassette subfamily A member 10)
- CINP (cyclin dependent kinase 2 interacting protein)
- NUP107 (nucleoporin 107)
- PPY (pancreatic polypeptide)
- SPINT2 (serine peptidase inhibitor, Kunitz type 2)
- MSLN (mesothelin)
- FOXM1 (forkhead box M1)
- RPL17 (ribosomal protein L17)
- ADAM8 (ADAM metallopeptidase domain 8)
- CSF1 (colony stimulating factor 1)
- IGF2BP3 (insulin like growth factor 2 mRNA binding protein 3)
- CCDC167 (coiled-coil domain containing 167)
- CCKBR (cholecystokinin B receptor)
- RXFP4 (relaxin family peptide/INSL5 receptor 4)
- GSTO2 (glutathione S-transferase omega 2)
- MUC1 (mucin 1, cell surface associated)
- VIP (vasoactive intestinal peptide)
- GOLGA3 (golgin A3)
- MSX1 (msh homeobox 1)
- COQ2 (coenzyme Q2, polyprenyltransferase)
- TMPRSS4 (transmembrane serine protease 4)
- EEF1G (eukaryotic translation elongation factor 1 gamma)
- ECH1 (enoyl-CoA hydratase 1)
- ASPH (aspartate beta-hydroxylase)
- NELFA (negative elongation factor complex member A)
- HNRNPL (heterogeneous nuclear ribonucleoprotein L)
- LTO1 (LTO1 maturation factor of ABCE1)
- CRELD2 (CRELD disulfide isomerase 2)
- RAB6A (RAB6A, member RAS oncogene family)
- OAS3 (2'-5'-oligoadenylate synthetase 3)
- KRAS (KRas proto-oncogene, GTPase)
- MUC4 (mucin 4, cell surface associated)
